Gene set: posterior reversed vulval lineage WBPhenotype:0002193
Species: Caenorhabditis elegans
Database: WormEnrichr library RNAi Phenotypes WormBase 2018
Set type: genes associated with a phenotype

Genes (10):
chw-1 egl-15 F22E12.3 let-60 lin-44 mek-2 mig-2 mpk-1 pop-1 sos-1
